Organism: Homo sapiens
Source: DGIdb

Targets (22):
- ABCA1 (ATP binding cassette subfamily A member 1): PharmGKB
- ABCB11 (ATP binding cassette subfamily B member 11): PharmGKB
- ABCC2 (ATP binding cassette subfamily C member 2): PharmGKB
- APOA5 (apolipoprotein A5): PharmGKB
- CACNA1S (calcium voltage-gated channel subunit alpha1 S): PharmGKB
- CETP (cholesteryl ester transfer protein): PharmGKB
- CRP (C-reactive protein): PharmGKB
- CYP3A4 (cytochrome P450 family 3 subfamily A member 4): PharmGKB
- FMO3 (flavin containing dimethylaniline monoxygenase 3): PharmGKB
- FOXA3 (forkhead box A3): PharmGKB
- HLA-DRB1 (major histocompatibility complex, class II, DR beta 1): PharmGKB
- HMGCR (3-hydroxy-3-methylglutaryl-CoA reductase): inhibitor; ChEMBL, GuideToPharmacology, PharmGKB, TEND, TTD, TdgClinicalTrial
- HNF1A (HNF1 homeobox A): PharmGKB
- HNF4A (hepatocyte nuclear factor 4 alpha): PharmGKB
- KIF6 (kinesin family member 6): PharmGKB
- LDLR (low density lipoprotein receptor): PharmGKB
- LPA (lipoprotein(a)): PharmGKB
- RXRA (retinoid X receptor alpha): PharmGKB
- SCAP (SREBF chaperone): PharmGKB
- SLC10A1 (solute carrier family 10 member 1): PharmGKB
- SLCO1B1 (solute carrier organic anion transporter family member 1B1): FDA
- USP24 (ubiquitin specific peptidase 24): PharmGKB

Compound: ROSUVASTATIN
